Gene list: P granule assembly (GO:1903863)
Species: Caenorhabditis elegans
Database: WormEnrichr library GO Biological Process 2018
Set type: genes annotated to a Gene Ontology biological process

Genes (10):
csr-1, drh-3, ego-1, ekl-1, elli-1, meg-3, meg-4, pptr-1, pptr-2, sir-2.4
